Gene set: PMC4770209-supp Gkv1120 nar-02024-f-2015-File003.xlsx-Down regulated-Ensembl
Species: Homo sapiens
Database: Enrichr library Rummagene signatures
Study: PMC4770209
Set type: gene sets mined from supplementary tables of open-access papers
Resource: https://rummagene.com/

Labelled down (248):
SPATA2, KLHL9, KCNJ8, LRRC8B, AP5M1, HMGA2, CAVIN2, SLC35G1, ZNF420, HOXA3, FOXF2, ADAMTS6, IFIT1B, ZBED5, ADO, KIAA0232, CDK5R1, PHF23, MTF2, SMC4, B3GNT5, WT1, SMAD1, SERTAD3, HOXA13,
TENT5A, GNAS, LRRC4C, KBTBD7, HOXD11, NKIRAS1, PRDM1, RANBP6, ZFP37, TADA1, IFIT1, ST6GALNAC5, GBP1, METTL21A, MANEA, FST, SETMAR, SKIDA1, FAM110C, NLRP3, ARID4B, SYDE2, ACKR3, ZNF566, ZNFX1,
HOXB2, SRSF1, DCLRE1B, SHOX2, HOXA1, KCNA1, DDX20, RRS1, FGF2, IRX4, HOXD8, MB21D2, PIGC, SALL1, MAB21L1, OBI1, PTHLH, SAV1, HOXA11, SERTAD4, PRRG4, LTV1, AKAP17A, NUFIP1, ALS2,
RBM26, SIX1, HEY1, FJX1, PTRH2, ZNF281, AEN, BAG5, HSPA14, HERC4, SP8, PHF20, PIERCE2, ELL2, TBX5, MYT1L, MSX1, JMJD6, BMP4, LIN28B, HMX2, ZNF365, ASPHD2, G2E3, DBR1,
FASTKD5, NXT1, PRP4K, LIF, CCNJ, MCPH1, METTL18, SYBU, RNF145, CBX3, ARMCX5, LIG4, ZNF260, ZBTB26, E2F8, PTX3, RIN2, CAV2, NACC2, INTS6, SMARCC2, RGS20, ZBTB18, MAGEE1, TUBD1,
HOXA10, TLR3, PHLDB2, POGK, KBTBD4, QTRT2, GATA3, STAU2, ALKBH4, TET1, SIX4, KCMF1, NAP1L5, SHLD3, RFXAP, FOXO6, ZSCAN20, GDF15, SIAH1, GJC1, ZCCHC2, YTHDF2, LINS1, CDC25A, GPATCH2,
JADE1, TERF2, ZBTB47, TUSC1, PGRMC2, ASTE1, HS3ST3A1, ZNF239, RTN4IP1, PITX2, CCDC51, SPRTN, HOXC9, TMEM68, MID1IP1, SOX17, UTP15, SOCS2, TIGAR, TRMT5, PLK2, SREK1IP1, ZNF880, MTFR2, GPR87,
ZNF329, ZXDA, ZNF22, ZXDB, RGS4, IRX3, SPOPL, CCNJL, PIF1, PAPOLG, RGS7, TNRC6A, MYCN, NABP1, ING2, DACT1, URB2, MAF, RBMX, AMIGO2, TRIM32, UROD, BTNL9, SCAF8, CHD1L,
COIL, FRMD4B, GBP3, PHF13, GBP2, AKAP17BP, PTPRR, RBM12B, TRIM11, PDGFC, FASTKD3, TMEM100, SLC1A3, MED18, DMRT3, PPRC1, SLC61A1, PLK4, SNRNP35, SOCS5, BRIX1, ATOH8, LONRF1, GJB3, ANKRD50,
EMX2, IRF2BPL, KTI12, ZFP69, TNFRSF11B, FOSL1, NAA30, NAPEPLD, ZNF597, FOXA2, YOD1, MIER3, AXIN2, TYW2, ZNF689, NUP153, DIDO1, TLR4, BICD1, SOX2, DENND5B, ARID4A, PCDH8
